# OPIPRAMOL

Organism: Homo sapiens
Source: Probes & Drugs

Targets (32):
- KCNH6 (potassium voltage-gated channel subfamily H member 6): biochemical pActivity 7.77
- CYP3A4 (cytochrome P450 family 3 subfamily A member 4): biochemical pActivity 6.5
- PTGS1 (prostaglandin-endoperoxide synthase 1): biochemical pActivity 4.56
- SIGMAR1 (sigma receptor chaperone 1): biochemical pActivity 9.7
- FFP: biochemical pActivity 4.25
- ADRA2A (adrenoceptor alpha 2A): biochemical pActivity 5.02
- DRD2 (dopamine receptor D2): biochemical pActivity 6.05
- SLC6A3 (solute carrier family 6 member 3): biochemical pActivity 4.96
- PMP22 (peripheral myelin protein 22): biochemical pActivity 4.12
- RORC (RAR related orphan receptor C): biochemical pActivity 4.95
- OPRM1 (opioid receptor mu 1): biochemical pActivity 4.77
- ADRA2C (adrenoceptor alpha 2C): biochemical pActivity 5.17
- CHRM2 (cholinergic receptor muscarinic 2): biochemical pActivity 5.02
- NFO: biochemical pActivity 4.95
- SLC6A2 (solute carrier family 6 member 2): biochemical pActivity 5.18
- ADRA1A (adrenoceptor alpha 1A): biochemical pActivity 5.85; cellular pActivity 5.41
- KCNH2 (potassium voltage-gated channel subfamily H member 2): biochemical pActivity 4.85
- HRH3 (histamine receptor H3): biochemical pActivity 4.72
- NFKB1 (nuclear factor kappa B subunit 1): biochemical pActivity 4.95
- ADRA2B (adrenoceptor alpha 2B): biochemical pActivity 5.0
- HRH1 (histamine receptor H1): biochemical pActivity 7.09
- DRD1 (dopamine receptor D1): biochemical pActivity 5.77
- DRD3 (dopamine receptor D3): biochemical pActivity 6.13
- KMT2A (lysine methyltransferase 2A): biochemical pActivity 4.85
- MEN1 (menin 1): biochemical pActivity 4.85
- BLM (BLM RecQ like helicase): biochemical pActivity 8.49
- CHRM1 (cholinergic receptor muscarinic 1): biochemical pActivity 5.45; cellular pActivity 4.59
- HTR2A (5-hydroxytryptamine receptor 2A): cellular pActivity 4.55
- EBP (EBP cholestenol delta-isomerase): biochemical pActivity 7.89
- CACNA1B (calcium voltage-gated channel subunit alpha1 B): cellular pActivity 4.62
- SLC6A4 (solute carrier family 6 member 4): biochemical pActivity 4.93
- HTR1A (5-hydroxytryptamine receptor 1A): biochemical pActivity 5.03
